PRIDINOL
Homo sapiens, Probes & Drugs

Targets (8):
- CHRM1 (cholinergic receptor muscarinic 1): cellular pActivity 7.08
- CHRM2 (cholinergic receptor muscarinic 2): biochemical pActivity 6.89
- CYP2D6 (cytochrome P450 family 2 subfamily D member 6 (gene/pseudogene)): biochemical pActivity 5.3
- HTR1A (5-hydroxytryptamine receptor 1A): biochemical pActivity 4.53
- KCNH2 (potassium voltage-gated channel subfamily H member 2): biochemical pActivity 5.06
- LMNA (lamin A/C): biochemical pActivity 4.5
- MAPK1 (mitogen-activated protein kinase 1): biochemical pActivity 6.0
- OPRM1 (opioid receptor mu 1): biochemical pActivity 4.71
